Set: PMC3623761-pgen.1003433.s006.xlsx-b DOWN NeuN peaks-NearestTSS
Species: Homo sapiens
Database: Enrichr library Rummagene signatures
Study: PMC3623761
Set type: gene sets mined from supplementary tables of open-access papers
Resource: https://rummagene.com/

Labelled down (639):
SOX9 TMC2 GLRA2 P2RY1 MMP2 AP1G2 SLA WNT11 PPP1R14B PRICKLE2 SCIN LRATD2 ABR H1-3 SPAG5 INAFM1 ADAMTSL1 TEKT2 XKR5 TRIM71 TGIF1 PTGIS FOXE1 FLT3 H2AC4
PLEKHA7 SLC6A12 UACA AEBP1 FANCE FUOM DHH MYD88 NXNL2 CXCL2 TRPM6 SHF SH2B2 CRYBG2 WNT7B HVCN1 LMX1A ULBP2 FBLN1 TSPAN2 RIN2 ALOX12B SOWAHC GREM1 TRIOBP
COCH BARX2 ONECUT1 CAV1 MICALL1 ISLR2 TMCC3 TNNC2 KCNQ4 B3GNT5 SPSB4 MCUB PROK2 SPON1 MYO1C TPTEP2-CSNK1E ODF4 LRRC26 TRIM7 CCDC102A ZNF12 ATP2A3 LENG9 CNMD OPRL1
SOX4 INHBA KCNK2 RHOC ZNF486 PXDN ARHGEF3 TRIM28 LIPG CRELD2 EMILIN2 NTSR1 OCLN SEMA6A PKN1 PAFAH1B3 IRAK3 TRAF4 REX1BD ART5 LAYN DLL1 ANKMY1 GPRC5A SHISA2
ENPP7 MDK PALMD MEF2C PLXNB1 CACNA1E KRT19 KCNAB2 GRM6 NPR3 SYNE2 STON1-GTF2A1L MLLT1 MYO16 PRKY PTGER4 EDARADD NDRG2 DDX11 TSPO F2R COX6B2 PSD3 PLEKHG5 ARL5C
DLEC1 TCN2 GPR139 CYP26A1 GNG8 SLC24A3 SYT17 DDX12P NKAIN1 ZFP36L2 TRIM67 CSNK1E MAPK15 RPL19 HMCN1 LOXL1 CDC42EP4 ULBP3 CECR2 NKAIN3 TRH FABP7 PLCE1 ZNF679 CHMP6
PSD2 MN1 CSRP2 TRIM59 CBX2 CDCA7L SLCO5A1 UTP14C DDIT4 VRK2 NHERF2 PDE9A IGDCC3 PRKD3 ADAMTSL3 CIC BMPR1B SPON2 LPAR1 ARHGEF17 PLPP2 GJC1 FIGNL1 ANKRD34B RAB20
CBX8 ATG9B FRG2C ZBTB20 MYOZ3 CACNA1H ARHGAP23 CLMP MKRN3 TMEM123 PCSK5 EMP2 SLC45A3 FKBP5 LRRC3 HMG20B ADGRG1 HOMER3 SMIM12 EPB41 TNNI3 FREM2 NID1 SMOC2 SNAI2
KCTD11 CDC20B SLC5A7 EVC2 SPINT1 SIGIRR WNT9A ARHGEF19 LRAT VANGL2 GPRIN2 APLN NKPD1 NPR1 FRG2B RESP18 ZC3HAV1L HES3 PARP4 ATP12A KCNH8 ISYNA1 NFAM1 BHLHE22 NANS
EVC RHOU PPP1R18 STK32B WNT4 LOX YES1 CMTM3 SH3PXD2B NR0B1 SYN3 HES7 CMTM8 GJD3 SMARCD2 TSPAN11 PLEKHO2 AKAP13 TXNIP ANO4 CLIC4 SYCE1L DNAJC22 GRIP2 TET3
COLGALT1 CCDC88C CTF1 SLC2A10 DEUP1 NAGS AVPR1A TRIM58 CXCL1 HAS3 TFR2 YBX2 FRMD4B VIM SNTB1 JUP PCOLCE RSPH9 CPNE2 TAGLN2 ST8SIA2 ANO2 SMTN HNRNPD POU3F2
MATN3 RNF135 KDELR2 NUAK2 GNG4 PABPC3 ACTL10 CDH3 PALLD NOL4L CHRNB4 DPYSL3 ROBO3 NOTCH3 PRDM8 NPY COL15A1 DYDC2 SCUBE3 HK2 NINL NECTIN2 UNKL ASCL1 ELOVL2
LIMS2 KCNIP2 ALKAL2 EBF4 EPCAM LPAR2 TGFBR1 IGF2BP2 KANK1 OR1F1 GPR156 FGD3 NXN SMTNL2 SHANK2 ATF3 LHFPL3 ZFP3 CARD10 RIPPLY3 ATP2C2 ZNF251 TMC3 NT5DC2 DRAXIN
EIF5 SLC16A11 FAM110A PDZRN3 IL17RD PDE10A DEPDC7 SFT2D2 PAPOLB ROBO1 HMGA2 VASH2 HIF3A FGD4 GAPVD1 ZNF506 EFNA2 PYGO1 KLHL31 ZNF429 HES6 LTB4R CDCA7 GUCA1B SEMA3F
YBEY ZNF878 RPRM SOWAHD NPB COMTD1 SHISAL2A UTP14A RNF152 FRZB PRKX ITPRIPL1 CLDN5 ZFP69 SFRP4 ACTG1 CCBE1 CHRNA5 CHRNA3 TNFAIP3 KANK3 SH3BP4 CRIP3 ETV2 DGUOK
GMIP MEX3D PRX PTP4A3 SOX11 GAREM2 TIAM2 GLUL TRIL PLPP4 ID4 MDGA1 OR1F2P CXCR4 REST PRSS12 TMEM18 RABAC1 ZNF722 NCKAP5 ZBTB46 SOCS3 EPHA2 IGSF9 SH2D4A
STAG3 PROKR1 HCN4 TRADD DUSP9 ADAMTS18 NSUN7 DLX2 OLFM2 PHC2 EPS8L1 TSKU PROKR2 MCF2L GRAMD1B GNAL PFN3 SLC27A3 TMEM125 LDAF1 CDKN1C ATP4A NRTN KCNN1 IL10RB
MYO5B DSG2 HBQ1 H2AC8 SDC1 OXTR DDR1 SYT7 FBN2 CLXN SLC35D3 STON1 FCGR2A EFCAB3 CD1D ORAI1 KIRREL1 NFE2L3 VGLL3 USP3 COTL1 CACNG4 MTFP1 CXCL12 TSPAN4
TBX6 TMEM102 PLIN2 CYP2J2 BMS1 TMSB15A LYPD3 FAT4 LARP1 TBXA2R KLF13 KLHDC8A MPP3 PABPC1 SMARCD3 HES1 IL24 CXCL3 RAB34 FRMD4A VWCE SCARF2 CDH23 TRIM14 FRMD3
ADAMTS7 SLC43A3 SMOC1 RASSF2 PROM1 PLP2 MC5R CALY TMEM200A SMAD2 MYO1F AIF1L ZNF735 RASGEF1C IGF2BP3 ULBP1 FBLIM1 FADS2 OSBPL7 EPS8 KCNJ5 LPL GRB14 TP53INP1 ACADL
SRGAP1 MMP11 MEX3A MTRES1 ANKRD53 SEMA4G SIPA1 TSPAN18 DLL4 ITGA2 LRP5 SLC5A2 DNAH11 RAB3B RTN4RL2 DCHS1 PALM3 TNFRSF18 WTIP NHSL3 SNTG2 CFAP100 EZR FGF13 HTR7
RNF17 RAI14 PAWR ZNF518B CRMP1 ARHGAP31 EIF4EBP1 GDNF CBX4 DNMT3A ARHGEF40 CARHSP1 ZNF213 SH3BP2 SNX22 ARID3A PARS2 MYO15B RGS20 LMO1 SLC1A5 SYCP2 ATXN7L1 GPR153 PLPPR1
PLEKHG2 STAC CEP135 ZYG11A DCHS2 PENK DOK1 PLVAP RNF182 F7 PSTPIP2 RASGRP2 MAST2 SLC16A12 FOXI3 PNPLA3 ARHGEF26 GALNT10 IGDCC4 DOK4 LSM3 HCRTR1 TAL2 VCAN FRG2
SHROOM4 DLL3 PCOLCE2 NMBR GSTM2 SAPCD2 TGFA CDH1 DCAF12L2 LAMA1 TACSTD2 VAV2 SLC16A8 RNF34 OBSCN GPR161 ARHGEF2 MARCKSL1 PLXNA3 COL6A1 EDN2 PRLR PLAC8 SCYL1 NPNT
SLC1A3 ZFYVE28 STC1 DDAH2 SLC22A3 DCAF12L1 INSYN2A RASEF ADCK2 SLC35F2 MYO10 PPIC BST1 TUBB2B CAPRIN2 TMEM200B NYNRIN CPNE7 DOC2B DDX11L8 POU3F4 LCP1 BOK HAND2 MMP15
CCDC174 ROR2 TIMP2 B3GNT6 PTPRU ISM2 TRIM36 ATP1B2 NSG1 LAMC3 TUBGCP2 CLDN23 NPBWR1 SST
